Gene set: HP_ABNORMAL_CIRCULATING_IGA_CONCENTRATION
Species: Homo sapiens
Database: MSigDB 2026.2.Hs, Human Phenotype Ontology
Description: Abnormal circulating IgA concentration. An abnormal deviation from normal levels of IgA immunoglobulin in blood. []
Exact source: HP:0410240

Members (138):
- ADA (adenosine deaminase)
- AICDA (activation induced cytidine deaminase)
- AK2 (adenylate kinase 2)
- ALG12 (ALG12 alpha-1,6-mannosyltransferase)
- ARPC5 (actin related protein 2/3 complex subunit 5)
- ATM (ATM serine/threonine kinase)
- ATP6AP1 (ATPase H+ transporting accessory protein 1)
- B2M (beta-2-microglobulin)
- BACH2 (BACH transcriptional regulator 2)
- BLM (BLM RecQ like helicase)
- BLNK (B cell linker)
- BTK (Bruton tyrosine kinase)
- CARD10 (caspase recruitment domain family member 10)
- CARD11 (caspase recruitment domain family member 11)
- CASP10 (caspase 10)
- CASP8 (caspase 8)
- CAVIN1 (caveolae associated protein 1)
- CBLB (Cbl proto-oncogene B)
- CCND1 (cyclin D1)
- CD19 (CD19 molecule)
- CD247 (CD247 molecule)
- CD3D (CD3 delta subunit of T-cell receptor complex)
- CD3E (CD3 epsilon subunit of T-cell receptor complex)
- CD40 (CD40 molecule)
- CD40LG (CD40 ligand)
- CD79B (CD79b molecule)
- COPZ1 (coat protein complex I subunit zeta 1)
- CPLX1 (complexin 1)
- CR2 (complement C3d receptor 2)
- CSNK2A1 (casein kinase 2 alpha 1)
- CTBP1 (C-terminal binding protein 1)
- CTLA4 (cytotoxic T-lymphocyte associated protein 4)
- DCLRE1C (DNA cross-link repair 1C)
- DMRT2 (doublesex and mab-3 related transcription factor 2)
- DNMT3B (DNA methyltransferase 3 beta)
- DOCK11 (dedicator of cytokinesis 11)
- FAS (Fas cell surface death receptor)
- FASLG (Fas ligand)
- FLT3LG (fms related receptor tyrosine kinase 3 ligand)
- GTF2H5 (general transcription factor IIH subunit 5)
- HLA-DQA1 (major histocompatibility complex, class II, DQ alpha 1)
- HLA-DQB1 (major histocompatibility complex, class II, DQ beta 1)
- ICOS (inducible T cell costimulator)
- IGHG2 (immunoglobulin heavy constant gamma 2 (G2m marker))
- IGKC (immunoglobulin kappa constant)
- IGLL1 (immunoglobulin lambda like polypeptide 1)
- IKBKG (inhibitor of nuclear factor kappa B kinase regulatory subunit gamma)
- IKZF2 (IKAROS family zinc finger 2)
- IL12A (interleukin 12A)
- IL12RB1 (interleukin 12 receptor subunit beta 1)
- IL2RA (interleukin 2 receptor subunit alpha)
- IL2RG (interleukin 2 receptor subunit gamma)
- IL6ST (interleukin 6 cytokine family signal transducer)
- IL7R (interleukin 7 receptor)
- IPO8 (importin 8)
- IRF1 (interferon regulatory factor 1)
- IRF2BP2 (interferon regulatory factor 2 binding protein 2)
- IRF4 (interferon regulatory factor 4)
- IRF5 (interferon regulatory factor 5)
- ITCH (itchy E3 ubiquitin protein ligase)
- ITGAV (integrin subunit alpha V)
- ITPR3 (inositol 1,4,5-trisphosphate receptor type 3)
- IVNS1ABP (influenza virus NS1A binding protein)
- JAK3 (Janus kinase 3)
- KDM6A (lysine demethylase 6A)
- KMT2D (lysine methyltransferase 2D)
- KNSTRN (kinetochore localized astrin (SPAG5) binding protein)
- LAT (linker for activation of T cells)
- LCK (LCK proto-oncogene, Src family tyrosine kinase)
- LETM1 (leucine zipper and EF-hand containing transmembrane protein 1)
- LIG1 (DNA ligase 1)
- LRBA (LPS responsive beige-like anchor protein)
- LYN (LYN proto-oncogene, Src family tyrosine kinase)
- MAN2B2 (mannosidase alpha class 2B member 2)
- MAP3K14 (mitogen-activated protein kinase kinase kinase 14)
- MMEL1 (membrane metalloendopeptidase like 1)
- MOGS (mannosyl-oligosaccharide glucosidase)
- MTOR (mechanistic target of rapamycin kinase)
- MVK (mevalonate kinase)
- NBN (nibrin)
- NELFA (negative elongation factor complex member A)
- NFE2L2 (NFE2 like bZIP transcription factor 2)
- NFKB2 (nuclear factor kappa B subunit 2)
- NFKBIA (NFKB inhibitor alpha)
- NHEJ1 (non-homologous end joining factor 1)
- NLRP1 (NLR family pyrin domain containing 1)
- NSD2 (nuclear receptor binding SET domain protein 2)
- ORAI1 (ORAI calcium release-activated calcium modulator 1)
- OTULIN (OTU deubiquitinase with linear linkage specificity)
- PDCD1 (programmed cell death 1)
- PGM3 (phosphoglucomutase 3)
- PIGG (phosphatidylinositol glycan anchor biosynthesis class G (EMM blood group))
- PIGT (phosphatidylinositol glycan anchor biosynthesis class T)
- PIK3CD (phosphatidylinositol-4,5-bisphosphate 3-kinase catalytic subunit delta)
- PIK3CG (phosphatidylinositol-4,5-bisphosphate 3-kinase catalytic subunit gamma)
- PIK3R1 (phosphoinositide-3-kinase regulatory subunit 1)
- PLCG2 (phospholipase C gamma 2)
- PMM2 (phosphomannomutase 2)
- POLD1 (DNA polymerase delta 1, catalytic subunit)
- POMP (proteasome maturation protein)
- POU2AF1 (POU class 2 homeobox associating factor 1)
- PRIM1 (DNA primase subunit 1)
- PSMB8 (proteasome 20S subunit beta 8)
- PTPRC (protein tyrosine phosphatase receptor type C)
- RAG1 (recombination activating 1)
- RAG2 (recombination activating 2)
- RAI1 (retinoic acid induced 1)
- RASGRP1 (RAS guanyl releasing protein 1)
- REL (REL proto-oncogene, NF-kB subunit)
- RFX5 (regulatory factor X5)
- RFXAP (regulatory factor X associated protein)
- RNF168 (ring finger protein 168)
- RNU6ATAC (RNA, U6atac small nuclear)
- SASH3 (SAM and SH3 domain containing 3)
- SEC61A1 (SEC61 translocon subunit alpha 1)
- SPI1 (Spi-1 proto-oncogene)
- SPIB (Spi-B transcription factor)
- SPINK5 (serine peptidase inhibitor Kazal type 5)
- STAT2 (signal transducer and activator of transcription 2)
- STIM1 (stromal interaction molecule 1)
- STING1 (stimulator of interferon response cGAMP interactor 1)
- SYK (spleen associated tyrosine kinase)
- TCF3 (transcription factor 3)
- TCN2 (transcobalamin 2)
- TNFRSF11A (TNF receptor superfamily member 11a)
- TNFRSF13B (TNF receptor superfamily member 13B)
- TNFRSF13C (TNF receptor superfamily member 13C)
- TNFSF15 (TNF superfamily member 15)
- TNPO3 (transportin 3)
- TOM1 (target of myb1 membrane trafficking protein)
- TOP2B (DNA topoisomerase II beta)
- TRAF3 (TNF receptor associated factor 3)
- TYMS (thymidylate synthetase)
- UNG (uracil DNA glycosylase)
- WAS (WASP actin nucleation promoting factor)
- ZAP70 (zeta chain of T cell receptor associated protein kinase 70)
- ZBTB24 (zinc finger and BTB domain containing 24)
- ZNF341 (zinc finger protein 341)
